Organism: Homo sapiens
Source: miEAA, NPInter mature

microRNAs (95):
hsa-miR-105-3p, hsa-miR-1193, hsa-miR-1261, hsa-miR-1275, hsa-miR-1279, hsa-miR-1283, hsa-miR-1285-3p, hsa-miR-130b-3p, hsa-miR-1324, hsa-miR-145-3p, hsa-miR-146a-3p, hsa-miR-146b-5p, hsa-miR-15a-3p, hsa-miR-15b-3p, hsa-miR-16-1-3p, hsa-miR-17-3p, hsa-miR-181a-3p, hsa-miR-181b-5p, hsa-miR-181c-3p, hsa-miR-181d-5p, hsa-miR-183-3p, hsa-miR-187-3p, hsa-miR-195-3p, hsa-miR-196a-3p, hsa-miR-196b-3p,
hsa-miR-198, hsa-miR-199a-5p, hsa-miR-199b-5p, hsa-miR-200b-5p, hsa-miR-200c-3p, hsa-miR-204-5p, hsa-miR-211-5p, hsa-miR-2110, hsa-miR-214-3p, hsa-miR-26b-3p, hsa-miR-29b-2-5p, hsa-miR-3064-3p, hsa-miR-30b-3p, hsa-miR-31-3p, hsa-miR-31-5p, hsa-miR-3120-3p, hsa-miR-3129-5p, hsa-miR-3148, hsa-miR-3165, hsa-miR-3166, hsa-miR-320a-3p, hsa-miR-320b, hsa-miR-320c, hsa-miR-320d, hsa-miR-320e,
hsa-miR-338-3p, hsa-miR-33a-3p, hsa-miR-33b-3p, hsa-miR-34a-3p, hsa-miR-34c-5p, hsa-miR-361-3p, hsa-miR-371a-3p, hsa-miR-424-3p, hsa-miR-4262, hsa-miR-4271, hsa-miR-429, hsa-miR-4291, hsa-miR-4312, hsa-miR-449a, hsa-miR-449b-3p, hsa-miR-485-3p, hsa-miR-486-3p, hsa-miR-491-3p, hsa-miR-495-3p, hsa-miR-497-3p, hsa-miR-501-3p, hsa-miR-503-5p, hsa-miR-516a-3p, hsa-miR-516b-3p, hsa-miR-5195-3p,
hsa-miR-520a-3p, hsa-miR-525-3p, hsa-miR-548d-3p, hsa-miR-601, hsa-miR-610, hsa-miR-612, hsa-miR-625-3p, hsa-miR-629-3p, hsa-miR-637, hsa-miR-642a-5p, hsa-miR-646, hsa-miR-647, hsa-miR-668-3p, hsa-miR-6884-5p, hsa-miR-7153-5p, hsa-miR-761, hsa-miR-877-3p, hsa-miR-888-3p, hsa-miR-9-5p, hsa-miR-922

microRNA set: RNF10
